protoporphyrinogen oxidase activity, oxygen as acceptor
Escherichia coli K-12, Gene Ontology annotations

Catalysis of the reaction: 3 O2 + protoporphyrinogen IX = 3 H2O2 + protoporphyrin IX.

Identifier: GO:0004729
Synonyms: oxygen-dependent protoporphyrinogen oxidase activity
Parent terms: is a oxidoreductase activity, acting on the CH-CH group of donors, oxygen as acceptor; is a protoporphyrinogen oxidase activity
Aspect: molecular function
Evidence codes: IEA electronic annotation

Genes annotated directly (1):
- hemG (protoporphyrinogen oxidase): enables, IEA
